Organism: Danio rerio
Source: ZFIN single-gene phenotypes, by affected structure or process
Aspect: zebrafish anatomy

Genes whose perturbation gives this phenotype (1):
- trpm7 (transient receptor potential cation channel, subfamily M, member 7): (malformed) trpm7<j124e1/j124e1> ZDB-PUB-050413-15

Phenotype: parapophysis/rib
The parapophysis + rib, fused to the centrum, extends laterally then angles anteroventrally. A thin plate, the os suspensorium fuses to its median surface.
Identifier: ZFA:0001396
Parent terms: is a endochondral bone; part of vertebra 4
